Gene list: Congenital primary aphakia
Species: Homo sapiens
Database: Enrichr library Rare Diseases AutoRIF ARCHS4 Predictions
Set type: genes associated with a disease
Resource: https://amp.pharm.mssm.edu/geneshot/

Genes (200):
BTBD19, DTX4, AC079753.4, TARM1, HSP90AA1, MYLK3, JAM2, TRIM77, TENM4, FABP7, FGFBP3, H1-1, WASF3, TUBB8P7, VANGL2, GAREM2, FAM220A, LSAMP, ZNF677, CFAP96, KBTBD7, TUBB8B, CTPS2, TUBBP5, NLRP9,
POU2F1, IQUB, HIP1, SP8, NPAS3, IL17RD, ALDH7A1, LRRC17, ACVR2B, PIPSL, OOSP2, AP002962.1, PROSER1, MID1, SYT11, ARID4B, HLA-V, HES1, FAM27E3, TPRXL, SMOC1, SYNE2, DCLK2, FAM181B, ASAP1,
CDON, CACNG7, STOX2, KPNA7, ARL10, SOX21, RFX4, RNFT2, MIR9-1HG, ACCSL, BCLAF1, GDF9, TLE1, EFS, FAM120B, PTCH1, SDK2, LRRN1, GEMIN5, ZNF462, RP3-454G6.2, FAM9A, SALL2, TUBB7P, NLRP4,
ARL3, ATP1B2, RGMA, INTU, SKA2, SALL3, STK33, TKTL1, DPPA3, SEMA6A, KCNV1, KIF1B, UNC13C, TUBB8P4, CFAP92, PLEKHA5, CACHD1, LRP6, DPPA5, PTPRD, ATXN3, SOX9, NLRP13, NEO1, TOMM70,
GPM6B, TUBB8, FAT3, SEPTIN7P8, C11orf40, ZNF585B, ILDR2, WEE2, SNX25, BCL2L10, PDE8B, CFAP58, FZD3, MYH10, RND2, SAXO1, AGO2, SEMA5B, MEGF10, CCNJ, DACH1, PRR36, UFSP2, CTNND2, MROH7,
RP11-93I21.2, GJC1, GDPD2, PPWD1, FGFR1, ZNF618, ARHGAP5, MSI2, TECTA, IFT81, CDO1, BTG4, ACTL8, OR6R2P, CECR2, IRX2, AC079248.1, MAGI1, TTYH1, HYCC2, QKI, REC114, POU3F3, PRDM16, HS6ST3,
RP11-804H8.5, RCOR2, BRWD1, ZAR1, ZIC5, CSPG5, BOD1, EDNRB, DNMT1, ANKRD6, FOXG1, CHD7, GLI3, RP1-253B10.1, AUTS2, RP11-536C10.3, ARMC2, ZNF532, OOEP, PTTG1, SCD5, ZNF695, ZNF840P, ZAR1L, MPDZ,
SALL1, CDH2, PLEKHG4B, EPHA4, CCNB3, DLGAP5, TMEM98, MYEF2, RFX3, ID4, IQCK, DYNC2H1, EAF1, LRIG1, EBLN1, TUBB8P9, COL4A6, ABI2, EFCAB7, NLRP11, KIAA1549L, SCN1A, CSRP2, WSCD1, SRGAP3
